Organism: Caenorhabditis elegans
Source: WormBase anatomy annotations

Genes expressed here (5):
- hcp-3 (Histone H3-like centromeric protein hcp-3): uncertain, WBPaper00005281
- sem-2 (Transcription factor sem-2): WBPaper00047042
- egl-18 (Putative transcription factor egl-18): WBPaper00004833
- elt-6 (Transcription factor elt-6): WBPaper00004833
- eor-1 (C2H2-type domain-containing protein;Zinc finger protein): WBPaper00040986 | enriched, WBPaper00061340

Genes expressed here: enriched, WBPaper00061340 (299):
ida-1, skpo-1, fbxa-153, ZK1053.4, cfz-2, cab-1, R03D7.2, dbd-12, gon-4, K04G7.1, kbp-2, tost-1, his-9, W04A8.4, ZK930.6, plk-1, mig-13, K04C1.2, hmg-1.2, Y11D7A.3, inx-7, fbxc-40, ZK909.6, ced-4, Y71A12B.15,
sas-7, fbxb-56, fbxb-10, C14H10.2, sul-1, his-24, lin-33, nsy-1, his-18, lipl-7, cav-1, pigg-1, fbxb-7, nssp-35, srt-63, gpa-9, ccb-2, gadr-3, F21D5.9, C01A2.1, F28H1.1, sys-1, fbxc-19, C17E4.20, R04F11.3,
T05A7.7, T22C1.5, ztf-11, ceh-27, him-18, cutl-3, mat-3, skr-19, fbxb-15, B0432.8, F54H12.5, hil-2, Y53C10A.10, R04A9.9, F28E10.5, ZK816.1, fbxb-66, kri-1, fbxb-70, sgo-1, fbxb-96, Y116F11A.3, tmed-13, Y116F11A.6, skr-21,
ZC395.5, ZK512.1, ctf-18, Y71F9AL.7, sfxn-1.4, srlf-31, pop-1, clec-266, fbxb-108, C05G5.5, Y50E8A.5, col-86, Y45G5AM.7, del-4, ces-2, gtap-1, F55C9.15, bmk-1, W10D9.1, F44F1.6, tab-1, mom-4, T05D4.2, F40G9.15, cest-7,
F45C12.17, T27E4.5, F35G2.1, T05A7.3, C42D4.18, F58D2.3, asp-4, F36H5.8, smu-2, T28A11.22, fbxb-61, hmg-1.1, T27A1.2, T16A1.10, F38B6.3, D1086.11, fbxc-51, F25G6.1, rabr-1, zig-11, fbxb-63, EEED8.15, brd-1, soem-1, coh-1,
wrm-1, ddl-2, C47D12.4, cnd-1, F48E3.6, T10E9.14, F31D5.6, C43D7.8, fkb-7, cutl-16, btb-6, his-60, T28B8.1, pif-1, col-64, T04D1.2, sto-1, Y50E8A.1, kmo-2, fbxb-93, C05C8.5, igcm-4, hlh-16, cdc-6, K08H2.2,
hmg-11, npp-25, knl-2, Y43F8B.2, gem-4, Y82E9BR.17, his-61, fbxb-62, C02B10.3, htz-1, Y51H7C.15, F08G2.7, igcm-3, kpc-1, Y53F4B.43, cpf-1, C39B5.2, abhd-11.1, sra-13, F40G9.6, zipt-2.2, gadr-6, aph-2, E01G4.5, Y75B8A.18,
fbxb-91, Y11D7A.8, fbxb-39, fbxb-111, lin-5, pup-2, pmk-1, ari-1.4, W04B5.2, F56H9.2, fbxb-50, his-7, B0041.11, fbxb-100, M60.4, C05B5.4, hlh-19, R11H6.2, ztf-29, sex-1, F57G12.1, fbxb-90, T03F1.6, C40A11.3, C32B5.18,
ceh-5, ndg-4, rsa-2, ptr-22, F23F1.4, T27E9.6, fbxb-102, sdz-11, fbxa-3, Y11D7A.7, F47H4.2, gogo-1, ced-9, pid-4, sox-2, F45E10.2, F13H8.8, fbxb-77, mnk-1, F53B1.2, T19D12.6, rei-1, mix-1, his-47, Y46G5A.8,
fbxb-35, T24C4.2, W04A8.2, flh-3, T25B9.8, F19G12.1, bath-10, ced-8, sdz-10, ebp-1, zen-4, nlr-1, Y46G5A.7, F29G9.1, ZK643.2, kel-8, fbxb-105, lin-12, F13B6.1, H05C05.1, fbxb-101, B0410.1, cnt-2, C40A11.6, F40G9.5,
btb-13, fbxb-54, ptrg-1, ZK430.5, fbxb-37, kel-3, cutl-20, mom-5, K06A1.2, scc-1, Y17G9B.11, T02G5.14, F53A2.1, fbxb-48, atz-1, C40A11.4, F14F9.5, kal-1, C24H12.1, ref-2, F36H5.4, hil-3, sss-1, T11B7.2, flcn-1,
T05F1.4, duxl-1, F36H5.13, bub-1, Y53F4B.7, ergi-2, cec-5, F46B6.4, ceh-32, C08F1.10, spi-1, pole-2, cpsf-3, hrpa-1, cutl-9, cutl-29, his-67, Y43F4A.1, ceh-43, dbd-11, K03H1.11, T02E1.8, rcd-1, hcp-4

Structure: ABalaaaarl
embryonic cell
Identifier: WBbt:0005945
Parent terms: is a embryonic cell
